GO term: DNA-directed RNA polymerase complex
Species: Schizosaccharomyces pombe
Database: Gene Ontology annotations
Description: A protein complex that possesses DNA-directed RNA polymerase activity.
Identifier: GO:0000428
Parent terms: is a RNA polymerase complex
Child terms with annotated genes: RNA polymerase III complex (17); RNA polymerase I complex (14); mitochondrial DNA-directed RNA polymerase complex (2); nuclear DNA-directed RNA polymerase complex (55)
Aspect: cellular component
Evidence codes: IEA electronic annotation

Genes annotated directly (3):
- rpb3 (DNA-directed RNA polymerase II core subunit Rpb3): part of, IEA
- rpc19 (DNA-directed RNA polymerase I and III subunit Rpc19): part of, IEA
- rpa12 (DNA-directed RNA polymerase I core subunit Rpa12): part of, IEA

Further genes annotated to more specific terms (73):
cdc73, ker1, leo1, mcs2, mcs6, mtf1, nuc1, paf1, pmh1, pol1, prf1, ptr8, rad15, rba50, rpa2, rpa34, rpa43, rpa49, rpb1, rpb10, rpb11, rpb2, rpb4, rpb5, rpb6,
rpb7, rpb8, rpb9, rpc1, rpc10, rpc11, rpc17, rpc2, rpc25, rpc31, rpc34, rpc37, rpc40, rpc53, rpc82, rpo41, spb70, spp1, spp2, ssl1, taf1, taf10, taf11, taf12, taf13,
taf2, taf3, taf4, taf5, taf51, taf6, taf7, taf8, taf9, tbp1, tfa1, tfa2, tfb1, tfb2, tfb4, tfb5, tfb6, tfg1, tfg2, tfg3, toa1, toa2, tpr1
